morphogenesis of an epithelial bud
Homo sapiens, Harmonizome dataset GO Biological Process Annotations 2015

The morphogenetic process in which a bud forms from an epithelial sheet. A bud is a protrusion that forms form the sheet by localized folding. (Gene Ontology, GO_0060572)

Link: http://amigo.geneontology.org/amigo/term/GO:0060572
Set type: biological process

Genes (7):
- TP63 (tumor protein p63)
- SOSTDC1 (sclerostin domain containing 1)
- NOG (noggin)
- FGF10 (fibroblast growth factor 10)
- RDH10 (retinol dehydrogenase 10)
- HHEX (hematopoietically expressed homeobox)
- GLI2 (GLI family zinc finger 2)
